Organism: Sus scrofa
Source: Gene Ontology annotations
Aspect: biological process
Evidence codes: IBA biological aspect of ancestor; IEA electronic annotation

Genes annotated directly (2):
- SYDE1 (synapse defective Rho GTPase homolog 1): involved in, IBA
- SYDE2 (synapse defective Rho GTPase homolog 2): involved in, IBA

Genes annotated directly: involved in, IEA (4):
FLCN, FOXM1, RABL3, RASGRF1

Further genes annotated to more specific terms (25):
- MFN2 (mitofusin 2)
- SPRY2 (sprouty RTK signaling antagonist 2)
- SPRY3 (sprouty RTK signaling antagonist 3)
- RASA3 (RAS p21 protein activator 3)
- NOTCH1 (notch receptor 1)
- RASAL3 (RAS protein activator like 3)
- SPRY1 (sprouty RTK signaling antagonist 1)
- SHOC2 (SHOC2 leucine rich repeat scaffold protein)
- RASA2 (RAS p21 protein activator 2)
- SYNGAP1 (synaptic Ras GTPase activating protein 1)
- WHR1 (winged helix repair factor 1)
- RASGRP1 (RAS guanyl releasing protein 1)
- NGF (nerve growth factor)
- RASAL1 (RAS protein activator like 1)
- MAPKAP1 (MAPK associated protein 1)
- NUP62 (nucleoporin 62)
- LZTR1 (leucine zipper like post translational regulator 1)
- FGF10 (fibroblast growth factor 10)
- EPO (erythropoietin)
- NTRK1 (neurotrophic receptor tyrosine kinase 1)
- STAMBP (STAM binding protein)
- RASGEF1A (RasGEF domain family member 1A)
- EPHB2 (EPH receptor B2)
- DAB2IP (DAB2 interacting protein)
- FBP1 (fructose-bisphosphatase 1)

GO term: regulation of Ras protein signal transduction
Any process that modulates the frequency, rate or extent of Ras protein signal transduction.
Identifier: GO:0046578
Parent terms: is a regulation of small GTPase mediated signal transduction
Regulates: regulates Ras protein signal transduction
Child terms with annotated genes: positive regulation of Ras protein signal transduction (9); negative regulation of Ras protein signal transduction (16)
